# N-acetylglucosaminyldiphosphodolichol N-acetylglucosaminyltransferase activity

Organism: Schizosaccharomyces pombe
Source: Gene Ontology annotations
Aspect: molecular function
Evidence codes: IEA electronic annotation; ISO sequence orthology

Catalysis of the reaction: UDP-N-acetyl-D-glucosamine + N-acetyl-D-glucosaminyl-diphosphodolichol = UDP + N,N''-diacetylchitobiosyldiphosphodolichol.

Genes annotated directly (2):
- alg13 (N-acetylglucosaminyldiphosphodolichol N-acetylglucosaminyltransferase Alg13): enables, IEA; ISO
- alg14 (UDP-GlcNAc transferase associated protein Alg14): contributes to, ISO

Identifier: GO:0004577
Parent terms: is a acetylglucosaminyltransferase activity
